Organism: Mus musculus
Source: Mouse Genome Informatics, Mammalian Phenotype annotations of single-gene genotypes

Genes whose perturbation gives this phenotype (24):
- Atp8a2 (ATPase, aminophospholipid transporter-like, class I, type 8A, member 2): Atp8a2<agil>/Atp8a2<agil>; Atp8a2<wl-vmd>/Atp8a2<wl-vmd> PMID:1634998; Atp8a2<agil-2J>/Atp8a2<agil-2J>; 1 more
- Borcs7 (BLOC-1 related complex subunit 7): Borcs7<Q87X>/Borcs7<Q87X> PMID:30067980
- Cacna2d2 (calcium channel, voltage-dependent, alpha 2/delta subunit 2): Cacna2d2<du>/Cacna2d2<du> PMID:4177347
- Chp1 (calcineurin-like EF hand protein 1): Chp1<vac>/Chp1<vac> PMID:23904602
- Ctsd (cathepsin D): Ctsd<m1J>/Ctsd<m1J>
- Dock3 (dedicator of cyto-kinesis 3): Dock3<tm1Dasc>/Dock3<tm1Dasc> PMID:19129390
- Dst (dystonin): Dst<dt-37J>/Dst<dt-37J>; Dst<dt-23J>/Dst<dt-23J> PMID:1634998; Dst<dt-24J>/Dst<dt-24J> PMID:1634998; 1 more
- gnd: gnd/gnd PMID:1634998
- Hgs (HGF-regulated tyrosine kinase substrate): Hgs<tn>/Hgs<tn> PMID:6024256
- Ighmbp2 (immunoglobulin mu DNA binding protein 2): Ighmbp2<em1Cx>/Ighmbp2<em1Cx> PMID:36413117; Ighmbp2<em5Cx>/Ighmbp2<em5Cx> PMID:36413117
- inad: inad/inad PMID:15859351
- Klc1 (kinesin light chain 1): Klc1<tm1Gsn>/Klc1<tm1Gsn> PMID:19420244
- Lpo (lactoperoxidase): Lpo<em1Zlu>/Lpo<em1Zlu> PMID:34127712
- nad: nad/nad PMID:16542671
- Pla2g6 (phospholipase A2, group VI): Pla2g6<tm1Tsu>/Pla2g6<tm1Tsu> PMID:21813701; Pla2g6<m1Sein>/Pla2g6<m1Sein> PMID:22442204
- Pycr2 (pyrroline-5-carboxylate reductase family, member 2): Pycr2<tm1.1Brre>/Pycr2<tm1.1Brre> PMID:32330411
- shmy (shimmy): shmy/shmy; shmy<2J>/shmy<2J>; shmy<3J>/shmy<3J>
- Slc12a6 (solute carrier family 12, member 6): Slc12a6<gaxp>/Slc12a6<gaxp>
- Sptbn4 (spectrin beta, non-erythrocytic 4): Sptbn4<qv-lnd>/Sptbn4<qv-lnd> PMID:1634998
- Tecpr2 (tectonin beta-propeller repeat containing 2): Tecpr2<em1Wei>/Tecpr2<em1Wei> PMID:33218264
- Ube4b (ubiquitination factor E4B): Ube4b<tm1Kei>/Ube4b<+> PMID:16314518
- Uchl1 (ubiquitin carboxy-terminal hydrolase L1): Uchl1<gad>/Uchl1<gad> PMID:11555633
- Uchl3 (ubiquitin carboxyl-terminal esterase L3 (ubiquitin thiolesterase)): Uchl3<tm1Tilg>/Uchl3<tm1Tilg> PMID:11555633
- Usp14 (ubiquitin specific peptidase 14): Usp14<nmf375>/Usp14<nmf375>

Further genes annotated to more specific terms (3):
- Gnptab (N-acetylglucosamine-1-phosphate transferase, alpha and beta subunits)
- Herc2 (HECT and RLD domain containing E3 ubiquitin protein ligase 2)
- tip (tippy)

Phenotype: axonal dystrophy
axon degeneration that may result from genetic abnormalities or inadequate or faulty metabolism
Identifier: MP:0003225
Parent terms: is a axon degeneration
Child terms with annotated genes: Purkinje cell axonal dystrophy (3)
